# glucan endo-1,3-beta-D-glucosidase activity

Organism: Saccharomyces cerevisiae S288C
Source: Gene Ontology annotations
Aspect: molecular function
Evidence codes: IBA biological aspect of ancestor; IDA direct assay; IEA electronic annotation; IGI genetic interaction; IMP mutant phenotype; ISS sequence or structural similarity

Catalysis of the hydrolysis of (1->3)-beta-D-glucosidic linkages in (1->3)-beta-D-glucans.

Genes annotated directly (6):
- TOS1 (Tos1p): enables, IEA
- DSE4 (endo-1,3(4)-beta-glucanase): enables, IGI with EXG2 PMID:12455695; IGI with EXG1 PMID:12455695; IEA; IBA
- BGL2 (glucan 1,3-beta-glucosidase): enables, IMP PMID:7851411; IDA PMID:8458852; IBA
- TOH1 (Toh1p): enables, IEA; ISS
- ACF2 (endo-1,3(4)-beta-glucanase): enables, IGI with EXG2 PMID:12455695; IGI with EXG1 PMID:12455695; IDA PMID:17933563; IEA; 1 more
- SCW11 (putative glucan endo-1,3-beta-D-glucosidase): enables, IBA; ISS PMID:9748433

Genes annotated directly: enables, IBA (6):
SIM1, SUN4, UTH1, SCW10, NCA3, SCW4

Identifier: GO:0042973
Parent terms: is a beta-glucosidase activity
